Positive Regulation of RNA Biosynthetic Process (GO:1902680)
Homo sapiens, Enrichr library GO Biological Process 2026

Set type: genes annotated to a Gene Ontology biological process
Resource: http://www.geneontology.org/

Genes (562):
ACTB, ACTL6A, ACTR5, ACTR8, ACVR1, ACVRL1, AFAP1L2, AGT, AHR, AIRE, ALX1, ANKRD49, APBB1, APOE, AR, ARHGEF11, ARID1A, ARID1B, ARNT2, ASPH, ATAD2, ATF4, ATF5, ATF7IP, ATMIN,
ATOH8, ATXN7, ATXN7L3, AUTS2, BAMBI, BCL10, BCL3, BICRA, BICRAL, BLM, BLOC1S2, BMAL1, BMAL2, BMP10, BMP2, BMP4, BMP7, BRCA1, BRCA2, BRD4, BRD8, BRPF1, BTRC, CALCOCO1, CAMK4,
CAMKK2, CAND2, CAPN3, CASZ1, CD38, CD80, CD86, CDH1, CDK5RAP2, CDKN2A, CEBPB, CEP290, CHD3, CHD4, CHD8, CHEK2, CITED1, CITED2, CLOCK, CNBP, COL1A1, CRAMP1, CREB1, CREB3, CREB3L2,
CREB5, CREBBP, CREBL2, CRLF3, CSNK2A1, CSNK2A2, CSNK2B, CTCF, CTCFL, CTNNB1, CXXC1, DDIT3, DEAF1, DLX5, DMAP1, DNAJC2, DNM2, DTX3L, DVL3, DYRK1A, DYRK1B, E2F1, EBF3, EDF1, EDRF1,
EGF, EGR1, EGR2, ELF1, ELF2, ELF4, ELK1, ENY2, EOMES, EP300, EP400, EPC1, EPC2, EPO, ERBB4, ESR1, ESR2, ESRRB, ETS1, F2R, FAM170A, FANK1, FBXW11, FLI1, FOS,
FOXA2, FOXC1, FOXC2, FOXE1, FOXF1, FOXF2, FOXH1, FOXJ2, FOXK1, FOXK2, FOXL2, FOXM1, FOXO1, FOXO3, FOXP3, FUBP3, FZD1, FZD2, FZD4, FZD7, GATA1, GATA3, GATA4, GATA6, GATAD2A,
GATAD2B, GCM1, GDF2, GDF6, GDF7, GLI1, GLI2, GLI3, GLIS2, GPATCH3, GTF2H1, HAS3, HCFC1, HDAC1, HDAC2, HDAC4, HES5, HHEX, HIF1A, HINFP, HIVEP3, HMGA1, HMGA2, HMGB2, HMGN5,
HNF1A, HNF1B, HNF4A, HNRNPAB, HNRNPD, HOXA11, HOXC13, ID2, IFNL1, IGF1, IKBKB, IL10, IL1B, IL31RA, IL4, IL6, ILF2, ILF3, ILK, ING1, ING2, ING3, INHBA, INO80, INO80B,
INO80C, INO80D, INO80E, INPP5K, IRF1, IRF4, IRF6, IRF7, JMJD6, JUN, KANSL1, KANSL2, KANSL3, KARS1, KAT2A, KAT2B, KAT5, KAT6A, KAT6B, KAT8, KCNH2, KDM3A, KDM5A, KDM8, KLF1,
KLF2, KLF4, KLF6, KMT2A, KMT2B, KMT2E, LBH, LBHD1, LEF1, LHX1, LHX2, LHX3, LRP5, LRP6, LYL1, MAD2L2, MAFB, MAML1, MAP2K1, MAP2K2, MAP2K3, MAP2K7, MAP3K12, MAP3K5, MAPRE3,
MAX, MAZ, MBD2, MBD3, MBTD1, MCIDAS, MCRS1, MDFIC, MEAF6, MECOM, MED1, MED12, MED13, MED14, MED16, MED17, MED24, MED30, MED4, MEF2C, MESP1, MITF, MLLT1, MLLT11, MLLT3,
MLXIPL, MORF4L1, MORF4L2, MRGBP, MRPL12, MSANTD1, MSL1, MSL3, MSTN, MT3, MTA1, MTA2, MTA3, MYB, MYBL1, MYC, MYCN, MYOCD, MYRF, MYRFL, NAA15, NAA16, NAT14, NCOA1, NCOA6,
NDP, NEK4, NEUROD1, NEUROG3, NFATC1, NFATC2, NFE2, NFE2L2, NFIB, NFIL3, NFKB1, NFRKB, NFYA, NIBAN2, NIF3L1, NKX2-1, NKX2-5, NKX3-1, NMD3, NME2, NOS1, NOTCH1, NOTCH4, NPAS2, NPAS3,
NPAT, NPM1, NR0B2, NR1D1, NR1D2, NR1H2, NR1H3, NR1H4, NR1I2, NR2F2, NR5A2, NSD1, NSD3, NUP62, NUP85, OGT, OSR2, OTX2, PARP9, PAX2, PAX3, PAX6, PAX8, PBX4, PCBD2,
PCGF3, PCGF5, PDGFB, PHB1, PHF20, PHF5A, PHF8, PHIP, PICALM, PIM2, PITHD1, PITX3, PLCB1, POU3F1, POU3F3, PPARA, PPARD, PPARG, PPARGC1A, PPM1A, PPP3CB, PRDM10, PRDM11, PRDM16, PRKAA1,
PRMT2, PSEN1, PSMC5, PSMD9, PSRC1, PYHIN1, QRICH1, RAI1, RARA, RBBP4, RBBP7, RBM23, RBPJ, RELA, REST, RET, RFX3, RFX6, RGMB, RHOG, RING1, RLF, RNF10, RNF14, RNF187,
RNF2, RNF20, RNF4, RNF6, RORA, RORB, RORC, RPS6KA1, RREB1, RSF1, RUNX1, RUNX2, RUNX3, RUVBL1, RUVBL2, RXRA, RXRB, RYBP, SALL1, SCX, SEC14L2, SERTAD3, SETD3, SETD7, SF3B3,
SF3B5, SFR1, SFRP1, SGF29, SHC1, SHH, SIX1, SIX4, SKAP1, SMAD2, SMAD3, SMAD4, SMAD5, SMARCA1, SMARCA2, SMARCA4, SMARCC1, SMARCC2, SMARCD3, SNAI1, SNX5, SOST, SOX10, SOX17, SOX18,
SOX2, SOX4, SOX8, SOX9, SP1, SP3, SPIN1, SPP1, SRY, SS18L1, STAT1, STAT3, SUPT20H, SUPT3H, SUPT7L, TADA1, TADA2B, TADA3, TAF10, TAF12, TAF15, TAF1L, TAF2, TAF4, TAF5,
TAF5L, TAF6, TAF6L, TAF7, TAF9, TAL1, TASP1, TBL1X, TBL1XR1, TBX1, TBX21, TBX5, TCF3, TCF4, TEAD1, TEAD2, TESC, TFAP2A, TFAP2B, TFAP4, TFE3, TFEB, TFPT, TGFB1, TGFB1I1,
TGFB3, TGFBR1, THRAP3, TNF, TNNI2, TOP2A, TOP2B, TP53, TP53BP1, TP53INP1, TP53INP2, TP63, TP73, TRERF1, TRIM16, TRIM28, TRIM44, TRIP4, TRRAP, UBE2V1, UCHL5, USP16, USP22, VHL, VPS72,
WAC, WBP2, WBP2NL, WDR5, WNT1, WNT11, WNT3A, WNT4, WNT5A, WNT7A, WT1, XPC, XRCC6, YAF2, YAP1, YEATS4, YWHAH, YY1, ZBTB16, ZBTB48, ZFHX3, ZFP90, ZIC1, ZIC2, ZIC3,
ZKSCAN3, ZNF281, ZNF318, ZNF398, ZNF423, ZNF496, ZNF516, ZNF541, ZNF711, ZP3, ZXDA, ZXDC
